Organism: Homo sapiens
Source: Enrichr library Rummagene transcription factors
Set type: gene sets mined from supplementary tables of open-access papers
Resource: https://rummagene.com/

Genes (13):
- PRDM1 (PR/SET domain 1)
- FOXD1 (forkhead box D1)
- MYBL2 (MYB proto-oncogene like 2)
- RARG (retinoic acid receptor gamma)
- FOS (Fos proto-oncogene, AP-1 transcription factor subunit)
- PPARG (peroxisome proliferator activated receptor gamma)
- RARA (retinoic acid receptor alpha)
- SNAI1 (snail family transcriptional repressor 1)
- KLF13 (KLF transcription factor 13)
- MAX (MYC associated transcriptional regulator X)
- SNAI3 (snail family transcriptional repressor 3)
- NFATC2 (nuclear factor of activated T cells 2)
- NOTCH1 (notch receptor 1)

Gene list: PMC2810662-gb-2009-10-11-r121-S6.XLSX-Sheet2-VDR VDR
Study: PMC2810662
